combined oxidative phosphorylation deficiency 57
Xenopus tropicalis, Alliance of Genome Resources disease annotations

A combined oxidative phosphorylation deficiency that has material basis in compound heterozygous or homozygous mutation in the CRLS1 gene on chromosome 20p12.

Identifier: DOID:0070430
Synonyms: COXPD57
Parent terms: is a autosomal recessive disease; is a combined oxidative phosphorylation deficiency
Evidence codes: IEA electronic annotation

Associated genes (1):
- crls1 (cardiolipin synthase 1): implicated via orthology, IEA based on CRLS1 (Hsa)
